PD229012
Homo sapiens, Probes & Drugs

Targets (16):
- ALOX12 (arachidonate 12-lipoxygenase, 12S type): biochemical pActivity 4.85
- FBXO3 (F-box protein 3): biochemical pActivity 5.25
- POLB (DNA polymerase beta): biochemical pActivity 4.6
- HSD17B10 (hydroxysteroid 17-beta dehydrogenase 10): biochemical pActivity 5.3
- FFP: biochemical pActivity 5.45
- ALOX15 (arachidonate 15-lipoxygenase): biochemical pActivity 5.5
- FTL (ferritin light chain): biochemical pActivity 4.4
- L3MBTL1 (L3MBTL histone methyl-lysine binding protein 1): biochemical pActivity 4.65
- HPGD (15-hydroxyprostaglandin dehydrogenase): biochemical pActivity 5.05
- AMPC: biochemical pActivity 6.15
- MAPT (microtubule associated protein tau): biochemical pActivity 4.47
- ALDH1A1 (aldehyde dehydrogenase 1 family member A1): biochemical pActivity 5.05
- EPHA4 (EPH receptor A4): biochemical pActivity 4.67
- KDM4E (lysine demethylase 4E): biochemical pActivity 4.65
- RECQL (RecQ like helicase): biochemical pActivity 4.4
- TGR: biochemical pActivity 4.75
